EMX1 (empty spiracles homeobox 1)
Homo sapiens, GTRD 20.06

Method: at least one ChIP-seq meta-cluster of the factor in the promoter, -1000 to +100 bp from the transcription start site

Bound genes (259):
AC005908.2, AC005972.1, AC005972.3, AC009902.3, AC015849.2, AC015923.1, AC020661.2, AC022079.1, AC068205.2, AC078929.1, AC084082.1, AC093503.1, ACAA1, AKAP3, AL121790.2, AL132989.1, AL137784.2, AL158196.1, AL355472.3, AL359711.2, ANK3, ANKMY2, ANKRD13A, ANKRD17, AP005329.3,
ARL6IP5, ARPC4, ARPC4-TTLL3, ARRDC3, ATAD2B, ATF7IP, ATP8A1, ATPSCKMT, BABAM2, BCL6, BZW2, C21orf91, C4orf33, C6orf62, CALM2, CALM3, CAPZA2, CCDC192, CCDC59, CCDC91, CCNI, CCT5, CD164, CDC14B, CDC42SE2,
CDH11, CDIPT, CDIPTOSP, CDK17, CENPE, CENPP, CFAP96, CFL1P1, CLRN3, COL4A2, COMMD6, COPS5, COQ5, COXFA4, CPSF2, CSNK2A1, CSPP1, CWC27, DBNL, DIPK1A, DLG1, DNAAF3, DNAJB14, DOHH, DPM1,
DPY19L4P2, DUT, E2F7, EED, EGF, EIF3B, EIF4A2, ELF1, ENSG00000120709, ENSG00000229666, ENSG00000237298, ENSG00000245750, ENSG00000247199, ENSG00000247993, ENSG00000257052, ENSG00000258017, ENSG00000260519, ENSG00000264187, ENSG00000269721, ENSG00000272888, ENSG00000277568, ENSG00000280426, ENSG00000283693, EPB41L2, EPS8,
ERAP1, ERC1, EVI5, FBXO38, FERRY3, FEZ2, FLCN, FLVCR1, FNBP4, FRYL, FUS, GEN1, GET3, GLIPR1L2, GOLGA5, GOPC, GRIPAP1, GYS2, H3C6, HEXIM1, HIBCH, HMGCR, HS2ST1, IFT52, IL23R,
INAVA, INTS13, KBTBD2, KIAA1143, KLF5, LAMTOR5, LAMTOR5-AS1, LARP4, LIN54, LINC01214, LINC02057, LOC105369908, LOC124903784, LOC124904795, LOC124905716, LRIG2, LRPPRC, LRRC41, LRRC57, LSG1, LYSMD3, MAPK10, MAPK6, MARCOL, MAST4,
MCCC2, MCM3, MFSD11, MGRN1, MIR194-1, MIR620, MLH3, MOCS3, MRPS30, MT-TP, MYL12A, NDUFA9, NDUFB1, NET1, NFXL1, NIN, NNT, NOL8, NPM1, NR3C1, NR6A1, PAPOLG, PDS5A, PEX39, PIF1,
PIK3R3, PLGRKT, POLG, POLG-DT, POLR1A, POLR1G, POM121, PPARG, PPP1R13L, PPP1R8P1, PPP4R1, PRDM1, PRKCI, PRMT1, PRPF19, PRRC1, PSMC2, PSME2P3, PTCD3, PTPRO, RAD51AP1, REG4, RFESD, RNA5SP382, RNF185,
RNU5A-1, RNY3P15, ROCK2, RPL19, RPL23AP51, RPL32P3, RPS19, RRAS2, RTN4, SAP30BP, SCAPER, SCFD1, SELENOF, SEMA3C, SERPINB10, SIRT4, SKAP2, SLC38A2, SMC3, SNORA63B, SNORA81, SNORD45B, SNX8, SOCS4, SP1,
SPATS2L, SPRED2, SREK1IP1, SRI, SRSF2, SSH2, STK31, SUCO, SYVN1, TADA3, TAF15, TAS2R2, TAX1BP1, TEP1, TES, TIAL1, TRAPPC6B, TRIM31, UBE2A, UEVLD, UFSP2, ULK4, UQCRC2, UQCRH, USP3,
USP34, VPS50, VTA1, WASF2, YAE1, Y_RNA, Z98752.4, ZBTB24, ZDHHC5
